Gene list: paraventricular nucleus of the hypothalamus, right
Species: Homo sapiens
Database: Harmonizome dataset Allen Brain Atlas Adult Human Brain Tissue Gene Expression Profiles
Set type: tissue
Association: gene-tissue associations by differential expression of gene across tissues
Measurement: gene expression by microarray

High expression (1640):
OR10W1, TFAMP1, HOXD11, CCDC71L, PTH2, UNK, GPBAR1, OR2M3, TBCA, TGIF2LY, GH2, TSPAN10, PPP1R3G, ASF1B, POR, ANXA7, TMEM40, SPRR3, SOX17, OSTCP1, MAMSTR, DCHS1, BOD1, SLC25A45, P2RY8,
KRTAP20-3, ESAM, HLA-K, LOC284600, BOLA1, TMEM14EP, ARFIP1, KRTAP5-9, KRTAP9-2, SSTR4, AKR1B10P1, LOC100128164, LOC286359, CR1, DLK2, FLYWCH2, WAS, PNPLA6, MAGEA6, OR8J1, LOC643438, USP30-AS1, CCT6A2P, ECSCR, CLDN9,
NR0B2, ROPN1, LOC100287015, PHOX2A, ASIC3, ASH1L-AS1, PGF, SRP19, TMEM263, POLR1F, KRTAP1-3, TROAP, NKG7, NBDY, MYEOV, CMC1, TPT1P13, KRT32, OR10A2, CFAP65, GALR2, TRPM5, MAS1L, LOC100130987, LOC100289060,
FCER2, PPP1R11, OR10A4, KRTAP11-1, LINC00602, PLA2G1B, PRR23A, KRTAP13-1, MRGPRD, ACSM2B, KRTAP12-1, SLC5A12, SPIN2A, LOC100132644, CPA4, OXT, PYY, SLURP1, KLK4, RAMP2, GALR3, OR2M2, HAND1, PTGFR, SLC22A1,
OR6T1, GPR32, HSPA6, ALG1, SIGMAR1, ZNF648, DDX11L2, SPRYD7, OR51S1, CAPNS2, SLC26A11, CR2, ABCA10, KRTAP6-1, ADGRG2, ZDHHC12, GSC2, ADA2, C17orf107, FSTL3, CCT6A, OR5C1, UGT3A1, STRA6, PSMA6,
OTP, TTC36, HOXC5, SPIN4, ZACN, TPT1P8, CCL22, C2CD4B, IL1B, TXNDC17, MCUR1, OR10G8, SCYL2, DMRTC1, OR7A10, LOC100131785, OR2M7, LYVE1, SLC52A3, INHBC, MYCT1, NR4A1, CBR4, CEP20, APOBEC3B,
SBK2, EMCN, SLC14A2, ATOH7, BTBD19, CCDC61, APOLD1, FAM90A27P, LOC650157, LPAR2, ACTRT1, UPK3A, OR3A3, LCE2D, POLR1HASP, EPHX3, TCP1P3, MYADM, CLCN1, GGNBP1, CEACAM20, CCT8L2, OR5V1, KCNK5, KLK15,
YME1L1, SLC17A3, ZFR2, MUC3B, KLHDC10, PPY, NLRC5, EOLA1-DT, CXXC4, CFC1, SLC10A3, OR2W3, COMMD6, GNL3, CLDN19, OR2T1, FFAR1, FFAR3, APOL4, LOC644794, ANKRD37, ARF4, LINC00482, PLA2G4D, GPR152,
ZNF215, MEDAG, CALHM3, PAK4, NEUROG1, OLFM4, KLF16, FLJ45482, RAET1K, DEFB115, TNFSF14, FOXF1, UGT2B28, LINC01126, TMEM114, PCMTD2, KRTAP10-11, CSNK1A1L, ODAM, FOXB1, OR6Q1, IL36A, ASB9, SIM1, ZNF569,
CEP83-DT, RPL26L1, LINC00479, CD247, LSM8, PHGR1, PSME2, H3C12, PPBP, PRSS53, MNX1-AS1, GJD3, IAPP, SCO2, TFF2, MFSD2A, LOC100132147, IL12RB1, PGAM1P5, NUTM2F, APOA4, KDELR3, ACTL10, IL9R, CXCR3,
ASTN2, GIPC3, MMRN2, CCRL2, DNAJB1, MRC1, DERL3, MLNR, ACTRT3, RAPSN, GRIN3B, C11orf42, NOP56P2, SLC52A1, TRIM10, FGF21, CXCL5, SPRR2C, KRTAP10-6, UTS2R, CXCR5, SEBOX, RAC2, GORASP2, RBAKDN,
SLC5A2, OR6V1, FOSB, KRTAP4-1, ARPC3P3, TRPV6, ZNF814, RBM12B-AS1, SPEM1, PROP1, CDSN, LHFPL5, ICAM4, HLA-J, CREBL2, GPR15LG, LOC100130938, WFDC12, ATP5PB, SPMIP8, OSTM1, UMPS, TMEM105, PLPP5, BTF3,
KRTAP20-2, SCGN, TMEM52, ATP5F1EP2, AIRE, LMF2, ZNF319, POLR2A, PIGV, SIK1, JUNB, AQP10, OR10H2, TMEM278, DEFB121, CIMIP2A, IDO1, CSHL1, ADAM6, BTN3A3, KRT85, CNOT7, NMB, FERD3L, EEF1A1P32,
RNASEK, IGFN1, RPL3L, OR5M9, KRTAP10-2, SCGB3A1, APCS, PIGF, INPP5D, SEMG2, HMX2, SOX3, SHANK2-AS3, FOXD1, VSIG2, KRTAP4-11, KLK3, LOC393078, SMCR8, ACP3, LOC643085, KRTAP23-1, KCNQ1, LOC100289290, LOC440570,
OLMALINC, LPAR5, ADGRD2, TNMD, TRABD, MYO3A, HLA-G, LPA, KRTAP10-12, LTBP2, EIF4A3, RPL13AP17, NPAS4, AVP, CAPRIN2, SUMO3, CCL24, TBXA2R, GDF15, ZNG1F, MYCN, IER3, SETP10, SNAI3, ARHGEF15,
TRH, PSORS1C2, BEX5, RPF2, KRTAP8-1, AOC1, UGT1A9, SPAM1, C8orf74, EIF1AY, OR7C2, MEST, PRM3, NDUFB4, AGXT, ACE, FKBP11, ASB4, RTCA, CAVIN2, MRGPRG-AS1, CITED1, IFI35, LOC644762, CYP4B1,
TNFRSF10C, S100A5, BTN3A2, RAB18, OR5H1, HES1, NKX2-3, ALX1, MIR22HG, BCL6B, OR2A2, KRTAP10-8, MAP3K19, NR5A2, FOXB2, SSB, OR52B6, ZAN, ZNF593, ACOT9, ULBP1, KCNK7, REEP6, OR10A5, CLDN7,
SLC4A1, ELOF1, DNAJB9, COX11, HLA-F, ZNF665, CFAP36, SMCO4, CEACAM16, ANGPT4, CATSPER4, EMP1, MBOAT7, DHH, RPL17P50, LOC100132062, SEC11C, PIK3R6, FCN3, WBP11P1, KRT15, LENG9, OR4D2, LOC79999, SLC16A8,
CASP4, TSEN34, OR2Z1, FOXC2, KCNE4, CRCT1, ASB16-AS1, PTCRA, OR6K2, PRM2, STYXL2, HS3ST3A1, SMARCA1, SMARCAD1, FAM163A, OR7G2, SLAMF8, AURKB, TMEM196, AEN, ADGRF2P, OR52R1, PGAM4, NFU1, CLEC4A,
WFDC10A, CD7, LINC00475, ZC2HC1A, SPIN2B, KRTAP19-5, LOC100288560, GRPR, PEX3, PNP, OR2B2, NRARP, TPO, GDF5, SERHL2, CRACR2B, DAPL1, LOC388692, PAQR7, TRMT5, PMAIP1, PSG7, SCARF2, MARVELD3, LGALS14,
TBXT, ZC4H2, HMGB3P24, FAM110D, PROKR1, BTBD18, CNGA3, SNRPEP4, MBD3L3, ERAS, KRTAP5-11, SDF2L1, RETN, CXCL2, LIPH, WFDC8, RBM3, TENT5A, KLK2, PPP1R15A, LOC401242, PTPRG, HNF1A, SAA2, GAL,
CYBB, CCDC141, PLA2G12B, TNFRSF8, FIGN, CD34, LINC02694, LOC100288798, NPW, OR10P1, GZMB, OR8H3, MRPL13, CCDC74B, OR52W1, KLHDC7A, NUCB2, TLX3, PNPLA5, GOLPH3L, ZNF324B, SPINT3, PYY2, DUOXA1, COL6A3,
ACTL7A, EBPL, XCR1, CETP, NLRP6, ZNF431, N4BP2, HM13, NKX2-5, F2RL2, PTGER1, LHB, FOXR1, DUSP1, HOXC11, HLA-B, FMO2, CLTRN, KRTAP2-4, XIAP, FUT7, KRTAP3-2, RUNX3, CYP2D6, FOLR2,
MS4A4A, CD3D, ZSWIM8, FGD2, MRPL11, ATP8B3, FGFBP3, SET, KISS1, PLPP4, THOC6, TMEM255B, RPL23AP7, BHMT, EBI3, AANAT, NTMT2, LINC00334, LOC392352, SLC25A24, EIF4EBP1, SERINC1, LCE1A, IZUMO1R, LIPT2,
GALK1, ZNF614, FGF4, HSP90B1, H4C2, OR1D2, CYB5D2, UBE2DNL, GDF7, CHMP1B, ID3, CDHR2, SEMA4B, LAPTM4A, PTGIR, ASCL5, ZNF737, DKK4, NSA2, RADX, ATP13A5, WT1-AS, ZNF449, NDOR1, RNF113B,
SSTR3, TSHB, OR2AT4, MAJIN, LYZL1, ADGRF3, ATP5PDP3, PABPC1L2A, CLIC1, GADD45B, TAAR2, TH, VEGFA, ENTPD2, XKRX, PKP1, SRSF12, RND3, KMT2D, ARHGAP27P1, HMCN1, DCST2, LAMA1, LINC00847, NXNL2,
BARX1, VWCE, ANO2, HLA-L, ZFP90, GFI1B, NEU2, OR2A14, NAGS, PLEKHA3, TBX5, CAPZA2, ODAPH, LOC728673, TTTY13, ANXA2P3, LTBR, BUB3, AZI2, INSL4, EFCAB12, DNAJC19, LINC00957, INS, LRCH4,
TMEM82, CACNA1B, HHLA2, NAT8B, FBXO10, BTN2A1, NCKAP5L, CD300A, KRTAP5-7, BMP10, SST, CYP4F2, SPATA31J1, HRH4, DOLK, LOC440173, CRYBB3, GNRH2, CABP4, RHBDF2, LRG1, KRT81, IL18R1, CLDN6, KRT4,
SLC6A16, INSM2, FGF8, HAPLN3, NMBR, MRGPRE, ZNHIT2, EVX1, ISYNA1, ANKRD33, EIF3M, OLFML3, LOC554207, TBATA, DNAJC25-GNG10, MMP25, ASB18, PAGE1, NACA4P, OR6C2, OR1J4, IL27, TMEM151B, TFPI2, CTSC,
RASSF10, ABI3, GUCA2A, OR8H2, CHST13, LOC339059, CDKN3, PTP4A3, BEST4, C1orf226, OR10V1, MYMK, PHETA2, RSL24D1P11, ATAD3C, OR4A15, LSM5, ECHDC3, PNPLA4, PRSS58, TRUB1, LOC390282, OR7G1, CBLC, CCDC74A,
SSR4, TRIM49B, TM4SF18, PI3, C14orf119, NOP58, MFSD2B, IL3RA, SRP9, VPREB3, MAPK1IP1L, GLB1, GSX1, ABCG8, LCE6A, RPL24, NHERF2, ASB10, GZMM, XRCC6P5, TRIM27, ATF3, BEX3, ANXA2R, CCL15,
ERN2, SMTNL1, CCPG1, PDCD5, GNG11, TOGARAM2, CYYR1, EEF2KMT, KCNQ4, CSTF3, NCF4, TRIM23, STARD3NL, SIGIRR, ZCRB1, KRTAP3-1, TMC4, NAGLU, ZDHHC19, MBNL3, CASP5, SLC38A5, SLC6A3, SLC12A4, LY6G6C,
KIFC1, TARM1, FAM181A, MAP1S, PABPC4L, ODAD2, LOC729173, FCGR1A, PPM1N, ZNF10, TRPC2, SCRT2, LCE3B, OR13H1, KYNU, TMEM217, DUOXA2, BPIFB2, OSCP1, GBP1, OR2A20P, S100A3, SRA1, LOC344382, HUS1B,
ZNF479, PP14571, CSRNP1, BEX1, SPRR4, CAPSL, FAM174A, MANF, F11R, DUXA, ZNF962P, ZNF812P, TRAPPC4, TCL6, TXNDC9, HYAL2, C9orf50, HTR3C, GJA4, FLJ43681, MRPS18C, AMN, HBE1, LINC02076, GSPT2,
MAGEA10, LOC100287852, CSF3R, LOC728739, RPA3, NPBWR1, OR3A1, RNASE13, CEACAM1, MUC1, STAB1, KCNK6, FUT5, ADAM8, NPVF, WTAP, RUSC1-AS1, GPR142, CEBPZ, NME3, KIRREL3-AS3, LOC155060, MAGED1, SERPINE1, LCE3A,
MUC3A, NECAB1, CYP2U1, CACNG5, ADGRG5, CD320, FAM138F, OR7E5P, COX6B2, GTPBP3, SHISA5, LMX1A, GPR25, TEX44, KLHL29, CALCR, MRPL57, ITIH2, PGBDF, PRR13, DBX1, POU3F2, APEX2, OR4X1, VGLL3,
KRTAP17-1, BTG2, CKM, TTLL3, AZU1, GPR68, HLA-DRB5, PIM2, RPL23, HSPA8, LOC100190986, FBXL19, SULT1C2, ZNF263, GABARAPL2, RORC, ZNF733P, OR4D6, HAAO, KCNJ5, EIF3IP1, ANKRD40CL, RAB2B, MSI1, ORMDL1,
PRR15, ACP4, ZNF43, ZNF735, DLX2, MTMR11, CHCHD2P6, LTA, HMX3, MAP4K1, KRTAP2-3, DEFB130A, KRTAP5-10, C3orf38, FXYD5, CARTPT, SKAP1, SURF4, MMGT1, CD27, OR4C15, CYP4A11, SLCO2B1, DEFB129, LCMT2,
TSPAN19, LRRC10, CDC50B, PCSK1, FUOM, EXOC3L1, ALPI, LOC100128416, CDCA7, ZNF99, DPM2, KCNMB1, PDLIM4, IGFBPL1, NPB, CMSS1, ZNF579, IPPK, SERPINB10, LGALS7B, SLC17A4, GP9, DIRC1, TMEM179, ACTA1,
ETNK1, CFAP206, LBX2-AS1, ZNF626, FAM229B, TTC19, LOXL1, TXLNG, NKX1-2, GBP3, NRROS, FUBP1, GNG8, IL20RB, P2RY4, DKFZP434F142, LSR, DEFB118, ACKR5, SRY, PLAAT2, AQP2, SLC22A13, ADORA2A-AS1, KRTAP19-4,
VSIG4, HOXB7, MALSU1, COXFA4L3, ST8SIA2, DRD4, TMEM255A, IFT70A, SNHG20, AMBP, LCE3E, TNFAIP8, ZBTB7C-AS2, LOC150519, SNX31, HOXA11, OR11A1, LOC154761, TYW3, C6orf15, GLYATL1P4, PINLYP, EPB41L4A-AS2, ARPC3, LINC02913,
DHRS2, MFAP4, TNP2, KCNE2, CD1B, TMEM238, SPDYA, ZCCHC18, PELO, BTN3A1, OR2AG2, BCL2L10, AMELY, ALPG, CABP2, CT47A11, TCEAL9, CRYGA, LILRA6, DIABLO, LINC02870, BSCL2, KCTD10, HCRTR1, CSNK1G3,
C11ORF48, GPR31, BRD3OS, ARVP6125, CCR10, MCCD1, GZMA, OR2A12, TCAF1, RARS1, LOC728392, FBXO43, RBIS, CXCL17, LOC646517, TTLL9, PIH1D2, ASIP, UBE2S, OR4K2, TAF9, DNAJC10, GLMP, B3GNT5, CRNN,
PSENEN, RGS1, SLITRK6, MAFF, CCDC14, SRSF8, CFAP90, FRMPD3, HTR1B, CH25H, CDK7, OR2T6, HCST, RAN, KCNG2, LOC100128364, DYNC2I2, VCY, LYPD3, ZFP41, SYAP1, FOS, HSPA1A, FGF3, OR5A1,
S1PR4, CCL21, NDUFS5P7, XRCC3, CFAP210, POLR1B, AFAP1L1, FAM117B, RGS2, HCRT, ZFP36, DRAM1, PTBP3, OR10H5, CRB3, SCN3A, ZDHHC1, DBIL5P, AIFM2, LUM, C22orf23, CAV1, NOP10, STRAP, GHSR,
LOC389033, VWA7, TMEM107, SERTAD1, SLC23A3, RTP5, ANKRD22, CIMAP3, CFAP300, RNF139, CTRB1, PARVA, TMEM187, SPINK8, CPA5, RSPRY1, CYP1B1, DCAF4, PARP10, SLC7A1, HMGB1P16, LPAR6, MACC1, TM2D3, WDR93,
TMPRSS2, SPMIP5, ADRB3, FMO3, NANOS1, HCN3, SLC25A14, UGT2A1, FRG1, RARA, TRAPPC14, LIMS2, OR52N2, TRO, SLC41A2, OR2H1, BET1, PLSCR3, SNRPG, TUBB1, ALKBH1, A2ML1, KDELR1, PRSS47P, OR14A16,
PEX2, OR4D10, TPT1P4, AVPR2, PPP1R2, KRTAP4-12, SPDYE2, S1PR2, KRT9, TM4SF1, SNX33, HIGD1A, GPX5, CCNH, PPT1, EZHIP, SIGLEC17P, KRTAP10-5, ADARB2-AS1, SLC7A4, LOC100418883, TEKT2, CDA, TBXAS1, SCN4A,
ECEL1, APOBEC3F, OR10C1, NGB, POTEI, EMC1, C22orf15, QPCTL, CLEC14A, KRTAP2-1, HES4, TFF1, NPY2R, FCER1G, UBE2NL, NXNL1, IL18BP, NPY6RP, DDA1, ARHGDIB, CYP2B6, HOXB-AS3, NPAS1, TMEM239, TMEM191B,
SSU72P1, IGSF1, SIX6, RAD17, CD2, PNPLA1, SEC13, CLDN16, CFAP43, RPS23, DNAJA1, CEP43, HMGB3P30, RPLP0, PSMG1, LFNG, CFAP161, KIF18B, PLAC4, OR8G2P, NFIL3, MAFG-AS1, POTED, PDCD10, TAAR8,
KRTAP10-9, ZNF239, MAP7D3, FBXL14, TEDAR, CIROZ, SMCR5, CSRP2, EXOC3L2, TGM7, CRADD, APOL1, CD19, LOC284912, C5AR1, ZBTB12, UMAD1, RD3, CYP2D7, RGS22, IFNL3, LOC149351, GAS8-AS1, HLA-H, LINC00029,
SPICE1, NXF3, TAAR5, TMCO2, RTL8C, NOSTRIN, TEX9, IFITM4P, C11orf16, UBXN8, DPT, RHBDD3, SLAMF1, SCFD1, LORICRIN, LCK, C9orf163, TAS2R41, SUPT20HL1, OSM, SELENOM, PHOSPHO1, ANTXR2, SULT1C4, PCSK1N,
GPHA2, AP1S2, PCBD1, LRRIQ1, NFKBIZ, CDK5R2, PPP1R42, FAM120AOS, KRTAP6-2, HLA-DOA, PPM1M, YIPF2, TXNL4A, NUDT10, MAGED4B, OR5AP2, OR10Q1, OGN, DEFB135, SPATA2L, ACCSL, CFAP47, LOC124685, TMTC3, PAX7,
GLTPD2, C6orf52, C2CD4A, KRTAP4-4, USP17L25, TMEM207, RPP25L, NRL, SBF1P1, SUSD1, RDH14, C4BPA, SHFL, PRRG2, ADAM33, IFT22, LHFPL7, LINC00852, LINGO4, RAMP1, COLCA1, MUC2, MYC, NHLRC2, MAGEH1,
CTAGE9, RTL9, C11orf21, KRTAP10-3, KRT3, MRGPRX4, ARHGAP36, SLPI, LOC100286895, MUC4, PRKACG, FAM43B, NPHS2, C2, ADCY4, GZMH, TRIM22, CRELD2, KLRC1, GPR179, SNRPC, LOC100132977, GML, KRTAP19-7, S100P,
DEFB124, PFDN4, ZNF324, IMPACT, LINC00608, ZCCHC12, SLC35G4, ABRAXAS2, CCDC90B, GCH1, LCA5L, CD37, WDR3, GUCY2GP, RPS10P7, SPACA9, SIGLEC6, ADH1C, IGF2-AS, HELZ2, CMKLR2, SMIM22, CDX1, DLAT, OR5B21,
MOS, CELSR3, MYH7, USP51, MUC6, DNASE1L1, TMEM234, EAPP, ADAMTSL4, RABIF, TMEM88, PDIA4, LOC388849, TUT1, LOC100128288, TMEM222, HLA-DRA, ABCC6, USP27X-DT, ACYP1, MAP1LC3C, LOC729305, SLC1A1, HAX1, CKLF,
VPREB1, PRLHR, RTBDN, PAM, IZUMO2, INHBE, DCT, SARNP, PNPLA7, DNALI1, PTS, FAM133A, EMP2, ANKRD55, PGR, TOMM20L, NIPSNAP3B, OTOP2, DYNLT2B, GCFC2, METTL5, SLC22A4, ZBTB33, ENTPD1, EEF1AKMT1,
TACR2, CXCL1, PRDX4, ACSM1, NDUFC2, COX8C, SLC44A2, MYDGF, RNF215, SNX7, HCG22, TCTN2, IFNL2, COL18A1, IL31, HAP1, CCT5, CLEC1A, DDX10, NEBL-AS1, MYL3, MFSD1, ECI2, IER2, HMGN2P15,
PPID, CXCR1, KCNK17, TMEM231, LY6K, RNPS1, CALCB, CC2D2A, FOXE1, CMAHP, LIMS1, VASN, ZNF33B, PRSS8, DNAH14, ACBD4, ZNF366, LINC00671, RFPL4A, SUCO, HSPA13, TIGD1, UNC119B, EBF3, USP41P,
CIMIP6, PLSCR1, C11orf96, PRR34, KCNT2, DMWD, IFT140, SUN5, COLEC12, TAGLN2, DYNLRB2, CD163, DNAJC9, RTCB, MCRIP2, EMC7, NYX, CCR9, GLOD4, GPR183, CETN2, CFAP91, ENO4, GFRAL, TRAPPC2B,
JAG1, MORN2, KRTAP12-4, CD69, RCCD1, SCGB2A2, CCL25, GLYAT, C16orf95, LOC100272217, KCNA5, ADIG, ALDH9A1, SRSF2, UFD1, RPLP0P2, CALY, EID2B, GIPR, SOCS3, NECTIN2, SPAG6, LTB4R, RSPH4A, MSLNL,
CRLF2, OSR2, LRRC61, SMIM20, UQCC2, RSRC2, DDAH2, LRRC17, OR2T33, ZNF362, SPATC1, GDI2, GCSH, CYP4X1, TMEM72, SAXO6, SCN5A, SLC16A11, IDH1, GASK1A, IQCK, RAB4A, PCBD2, HIF1A, CRH,
MYOG, UCN2, SMR3A, KRTAP6-3, SNAI1, KRTAP9-8, HNRNPCL1, LOC284009, C1orf50, TEX101, SLC2A3, LOC390760, LOC442293, EVPLL, CIMAP1D, TMEM175, LOC441228, ASMTL-AS1, PCNX3, SLAMF9, NLRC3, TUBBP6, USH1G, RFX1, PTGES2-DT,
FBRSL1, CST7, SPRR2G, HLA-DQA2, BMP2, H4C4, C1QTNF1, ZMYND10, CYP17A1, SEMG1, AFDN-DT, CCDC30, HNF1A-AS1, GPR119, ENDOG, KRTAP12-3, SHISAL2A, LLPH, ITM2B, OR11H4, SPATA24, LRRC34, DLEC1, STK32B, MYRF-AS1,
SLC6A18, CIMIP2C, HTRA3, SLC18A1, TCAF2, PNPLA8, TMEM17, KLHL33, GABRG3, FOXM1, IFI6, TRIM24, PERM1, PATE3, PHOSPHO2
